Organism: Mus musculus
Source: miEAA, miRWalk Organs mature

microRNAs (1):
mmu-miR-497a-5p

microRNA set: Middle Cerebral Artery
